Organism: Homo sapiens
Source: Enrichr library Enrichr Users Contributed Lists 2020
Set type: gene lists contributed by users
Resource: https://maayanlab.cloud/Enrichr

Genes (44):
- ABTB2 (ankyrin repeat and BTB domain containing 2)
- AHRR (aryl hydrocarbon receptor repressor)
- ANKRD33B (ankyrin repeat domain 33B)
- BASP1 (brain abundant membrane attached signal protein 1)
- BATF (basic leucine zipper ATF-like transcription factor)
- BCAR3 (BCAR3 adaptor protein, NSP family member)
- BCAT1 (branched chain amino acid transaminase 1)
- BORCS8-MEF2B (BORCS8-MEF2B readthrough)
- BTBD19 (BTB domain containing 19)
- CD226 (CD226 molecule)
- CD274 (CD274 molecule)
- DNASE1L3 (deoxyribonuclease 1L3)
- DUSP5 (dual specificity phosphatase 5)
- EHF (ETS homologous factor)
- EIF5A (eukaryotic translation initiation factor 5A)
- EIF5AL1 (eukaryotic translation initiation factor 5A like 1)
- EZH2 (enhancer of zeste 2 polycomb repressive complex 2 subunit)
- HCK (HCK proto-oncogene, Src family tyrosine kinase)
- HIVEP3 (HIVEP zinc finger 3)
- ICAM1 (intercellular adhesion molecule 1)
- IL21R (interleukin 21 receptor)
- IL4I1 (interleukin 4 induced 1)
- IL7 (interleukin 7)
- MEF2B (myocyte enhancer factor 2B)
- MYBL2 (MYB proto-oncogene like 2)
- MYO1B (myosin IB)
- NFKB2 (nuclear factor kappa B subunit 2)
- NFKBIZ (NFKB inhibitor zeta)
- PDCD1LG2 (programmed cell death 1 ligand 2)
- PLGRKT (plasminogen receptor with a C-terminal lysine)
- POU2F2 (POU class 2 homeobox 2)
- PRKAR1B (protein kinase cAMP-dependent type I regulatory subunit beta)
- RAB29 (RAB29, member RAS oncogene family)
- SGK1 (serum/glucocorticoid regulated kinase 1)
- SLC43A3 (solute carrier family 43 member 3)
- SLC7A5 (solute carrier family 7 member 5)
- SRC (SRC proto-oncogene, non-receptor tyrosine kinase)
- STOML1 (stomatin like 1)
- SUSD1 (sushi domain containing 1)
- TICAM2 (TIR domain containing adaptor molecule 2)
- TRAF1 (TNF receptor associated factor 1)
- UNC119 (unc-119 lipid binding chaperone)
- VOPP1 (VOPP1 WW domain binding protein)
- VRK2 (VRK serine/threonine kinase 2)

Gene list: Upregulated gene under CpG treatment, dataset: a20f06d26005bc9cd43d1412d05c9e1e
